microRNA set: NONMMUG020729
Species: Mus musculus
Database: miEAA, NPInter mature

microRNAs (9):
- mmu-miR-29c-3p
- mmu-miR-29b-3p
- mmu-miR-183-5p
- mmu-miR-135b-5p
- mmu-miR-499-5p
- mmu-miR-202-5p
- mmu-miR-135a-5p
- mmu-miR-876-5p
- mmu-miR-208a-3p
